Organism: Homo sapiens
Source: miEAA, GO Annotations indirect mature

microRNAs (1):
- hsa-miR-183-5p

microRNA set: aralkylamine N-acetyltransferase activity (GO:0004059)
